# GO0000179 rrna adenine n6 n6 dimethyltransferase activity

Organism: Homo sapiens
Source: miEAA, miRWalk GO mature

microRNAs (6):
- hsa-miR-101-3p
- hsa-miR-124-3p
- hsa-miR-192-5p
- hsa-miR-215-5p
- hsa-miR-26b-5p
- hsa-miR-484
